Organism: Danio rerio
Source: Gene Ontology annotations
Aspect: cellular component
Evidence codes: IBA biological aspect of ancestor; IEA electronic annotation; ISS sequence or structural similarity

Genes annotated directly (4):
- ccdc47 (coiled-coil domain containing 47): located in, ISS; IEA
- maco1a (macoilin 1a): is active in, IBA | located in, IEA; ISS
- maco1b (macoilin 1b): is active in, IBA | located in, IEA; ISS
- si:dkey-12h9.6 (si:dkey-12h9.6): is active in, IBA | located in, IEA

Genes annotated directly: located in, IEA (5):
- plod1a (procollagen-lysine, 2-oxoglutarate 5-dioxygenase 1a)
- pi4kb (phosphatidylinositol 4-kinase, catalytic, beta)
- tmem97 (transmembrane protein 97)
- suco (SUN domain containing ossification factor)
- piga (phosphatidylinositol glycan anchor biosynthesis, class A)

Further genes annotated to more specific terms (5):
sec61g, rps28, sec61a1b, srpra, rpl27

GO term: rough endoplasmic reticulum membrane
The lipid bilayer surrounding the rough endoplasmic reticulum.
Identifier: GO:0030867
Synonyms: RER membrane; rough ER membrane
Parent terms: is a endoplasmic reticulum membrane; is a bounding membrane of organelle; part of rough endoplasmic reticulum
Child terms with annotated genes: signal recognition particle receptor complex (1); translocon complex (2); cytoplasmic side of rough endoplasmic reticulum membrane (2)
